Organism: Sus scrofa
Source: Gene Ontology annotations
Aspect: molecular function
Evidence codes: IEA electronic annotation; ISS sequence or structural similarity

Genes annotated directly (1):
- ACY1 (aminoacylase 1): enables, ISS; IEA

GO term: formylmethionine deformylase activity
Catalysis of the reaction: N-formyl-L-methionine + H2O = L-methionine + formate.
Identifier: GO:0008463
Parent terms: is a hydrolase activity, acting on carbon-nitrogen (but not peptide) bonds, in linear amides
